Transcription factor: ATF7 (activating transcription factor 7) (part 4 of 4)
Species: Homo sapiens
Database: TFLink, small- and large-scale evidence

Targets, continued:
TEX9, AP1S1, CNKSR3, ISCA2, STMN1, PITPNB, FAM170B, VPS37B, UBAP2, CHCHD6, ATF7-NPFF, GNPAT, IL17RC, FZD7, IFT27, EPAS1, MSL1, CCDC15, DSN1, SAFB, GDF2, KRT10-AS1, RPL10, CENPH, MRI1,
IPO8, CASK, TM9SF4, FAM241A, PRORP, MYO5B, HERC1, SERP1, PIGS, DRG1, ZNF384, RBM12B, RPS20, TLCD1, TRIP4, GRIN1, CES5A, NUDT6, PCGF6, DUSP22, CNOT10, P2RY8, EGR3, CD2BP2, OBSCN-AS1,
SLC29A2, TIMM17B, STK17A, KDSR, MAGIX, QNG1, SNCAIP, ATF3, HOXC6, RIOK3, PDZD2, CHRDL2, FBXO15, GOLM2, ABCF1, ZNF431, EFR3A, VRTN, BEX2, TWSG1, ENTPD7, UBASH3B, TMEM109, PEX7, THOP1,
PTDSS2, ZDHHC24, ATP8A1, ZBTB37, OSGIN2, SPTB, PSMA3, SP2, PNISR, YKT6, ANKRD62, FBXO34, NARS2, CEP128, PHLPP2, PTAR1, SLC25A39, SMIM30, SPATA31G1, GTPBP10, TIGD1, FGGY, TRUB1, ZNF391, LIN7C,
ZRANB2, CALB1, SGTA, UBE2R2, MRPS17, CRTC1, ZNF141, CARF, PPP1R3G, PCSK6, CPEB4, PMAIP1, SPATA6L, TBC1D16, SYCP1, VGF, COX14, THAP7, TTYH3, CTDSP1, SLC25A22, PLIN1, MFN1, ZNF654, POLDIP3,
CLIC4, CHD6, G2E3, MTDH, LILRB1, PPOX, NADK2, PNPLA4, SNRNP35, SF3B6, CHLSN, KRT18, TAF1A, ARC, STEAP1B, POP7, PHYH, IL2RG, MPZ, MMUT, CS, PRPF38B, ARHGAP30, CSRP2, NRP2,
TBL1X, DOCK9, PPA1, KLF4, HRK, ZNF527, GBA2, CHAF1A, FSAF1, TRMT13, CCDC127, BARD1, SEC23B, MTOR, CLDN7, BICRAL, HSD17B14, RPIA, CHGA, ZNF865, TTI1, TMEM114, CFDP1, DEPDC5, SPATA17,
HOMER2, FANCB, EHD1, EAF2, SFXN3, TGFB2, PTGES3, SAYSD1, WDR19, DZANK1, USP5, ECPAS, SPRTN, BACH2, FOLR3, FLOT2, DENND5B, LRRC8E, HS1BP3, CYP4F11, COPS3, ODAPH, GYS1, IL17RD, C1orf174,
ARL5B, ETFDH, LMO3, HNRNPU, C10orf53, ADNP, SARAF, ZNF180, CLSTN1, MKI67, SSU72, RELCH, CAPRIN2, FAM204A, ZNF48, ADPRHL1, KIF5B, AIMP2, NFU1, FUNDC2, MRPL48, GCAT, YIPF5, ERP29, CCDC43,
NUDT15, SLC27A5, SUSD3, MXD4, NDUFV3, SMNDC1, VMA21, SLC7A1, KCTD20, STX16, FGF11, RAB10, DOK2, UFM1, ZBED3, C16orf46, KPNA5, YJU2, KAZALD1, GLIPR2, FCN1, PRKAA1, YWHAE, NKRF, MOK,
ABCB9, SAAL1, DNAH2, PRKCA, AGPAT4, SRSF2, OSBPL3, MINDY4, SHCBP1L, WASHC2C, MICU2, IMPA2, AIMP1, NF1, TRIM6-TRIM34, GPN2, KIAA1217, IDE, SUSD6, LRP1, TACC3, DDX20, ATP5F1C, ZNF512, PSME2,
SLC10A7, LPIN3, RMC1, HIF1A, DENND6B, CACNA1D, FKSG59, C14orf93, CTNNBL1, GLUD1, SPAG16, DGKA, DUSP5, HMX3, FBXO22, PRKCZ, PES1, PNPLA7, DHX57, RAD18, MUC1, BAZ2B, TSHZ1, CDYL2, DBF4B,
PPCDC, DCTN5, C1orf159, ZDHHC9, TMEM127, LSR, WDFY2, YTHDF3, CELF3, AGRN, ARIH2, RPS6KB2, CAPRIN1, SLC35A3, TMEM59, CYB561A3, BTBD19, PSMA7, DIS3L2, GSTP1, TMEM53, RLF, HHAT, AGO2, GIMAP8,
TNS2, UBE3A, LRP11, RGS12, EPS8L1, PPME1, C2CD5, RNF126, NAA25, PEX11G, DSCC1, RTN4IP1, GTF3C2, NHLRC4, PIGC, STAR, TMEM128, XPO7, PLAGL1, DEPDC4, UCHL5, PSMC4, STOML2, MXD3, FN3KRP,
ZNF613, RABL3, LBHD1, GDAP1, LSM5, HYCC1, FAS, FADS3, MAP7, TBC1D10A, IGLV2-8, DNAI3, NR1H2, ZC3H14, LSMEM1, NEK4, PLAUR, PLPBP, PACSIN1, ZNF79, MRPS28, RIF1, ZNF234, PARP3, S100A4,
INTS11, SEC14L5, TTBK1, RPE, ZCCHC8, RTL10, TUBD1, GREB1, SRSF6, WAC, TMCO6, TTC17, PTPN18, MATCAP2, CPN2, RGMA, NTHL1, THAP8, DCAF1, COQ9, LDHD, MXD1, KLF9, ING4, IFNGR1,
CALM1, HIGD1A, PLK4, DBNDD2, ELP1, CFAP20DC, ATP2A2, NUMA1, CCDC106, ARAP1, ZNF19, POLA2, FAM131A, ACADSB, BRMS1L, SPRED2, ZNF138, SLC2A13, LRR1, KDELR1, SPTBN4, GPRC5B, TXNRD2, PYGO2, GPALPP1,
NDUFA9, EIF1AD, MEGF8, SMPD2, PAFAH1B1, FRAS1, PDP2, TTC1, RERE, ZNF319, CTDNEP1, SCAMP1, ACKR3, TCOF1, UBE2D3, HDAC5, WNT5B, CHSY1, C5orf24, PDXDC1, CBY2, PYCR2, PAN2, HOMER1, DUSP14,
NUP214, FOXA3, IZUMO2, ZNF18, APOL4, KIFAP3, FLRT3, GLTP, SYCP2, POLR3H, PLEKHA2, FBXL9P, CCNG1, ID1, TIMM44, CEBPE, KDELR3, PCBP4, ACTR5, VPS26B, TCF3, H2BC12, IMPDH1, CXCL2, LMLN,
TIRAP, IKZF2, RUSC1, TIPIN, ZNF624, ABCA3, MTMR2, CYREN, APPL2, PLA2G15, ELAVL3, NDUFA6, PTMS, RAB12, TENM4, BRD3, CKAP2L, CD22, EPOP, PAK3, MYO1F, CCDC146, ATP6AP2, POP4, ZKSCAN1,
FAM167A, CHD4, EXOSC1, IPO5, KCNQ5, TDRP, NUBP1, SEC13, STX18, FHIP1A, ANKRD42, DCTN4, GPN3, AHDC1, SETD9, KIF11, HMG20B, EIF2B3, STK32B, ZNF460, RPUSD2, TENT4A, PLEKHG2, ARRB1, CFAP97D1,
CCDC25, LAT2, POM121C, MRPL32, WDR43, RELL2, TMTC4, ARHGAP1, FEZ1, IFRD1, ATXN7L3B, NUMBL, XPO6, CCDC3, HTRA2, TOM1L2, TSHB, BCAS3, TRPC4AP, ATL3, NR1I3, CCNB1, ATXN7, RBP5, SLC71A3P,
SPACA9, PPP1R27, PTGES3L, CWF19L1, CCDC74A, DAZAP2, FKBP15, ALDOC, SKP2, TNFRSF9, NUP43, EAPP, CEP78, CEACAM5, CCND1, ZNF248, TPRG1L, POLR2J, LTBP2, FKBP2, SNRPD1, DOCK8, KIF22, FTCD, SLAMF7,
GPSM3, AMOTL1, CA14, PNOC, EYS, RPP14, NHSL1, TUBA1B, MUTYH, PTRHD1, PJA1, ASPSCR1, LIPE, TKT, ARHGDIB, SINHCAF, SMAD6, LRRC8A, LUC7L3, PITPNA, RTP3, CISD3, HERPUD1, DNAH7, DUSP10,
DIS3, RAE1, UBE3C, ZNF530, GTF2H4, NKD2, PHF5A, TMEM239, RASAL2, COPS5, PDIA4, PIGK, HEMGN, LLPH, NAV2, CNGA4, TGM2, GPATCH8, PEDS1-UBE2V1, MACROD1, YWHAB, EFHD1, TYW2, RSBN1, CFAP210,
AGAP2, BAZ1A, LRRFIP2, TRMT2A, SPART, KLHL24, SEPTIN5, BEND6, FXN, SLTM, ZNF766, SP4, ZFP1, RPP30, OPA1, LZTS2, HMGXB4, RPL36AL, GOLGA6L7, CACNA1F, ACOT8, PROSER1, FASTKD5, EWSR1, BBS4,
ACAD8, USP24, RARG, CHPF2, HAGH, ARNT, ANXA6, TSKU, NICOL1, DDX10, ZNF787, GPR137, UBE4A, MED25, CDC123, TFCP2, VCL, ZNF581, DVL1, SNIP1, SNRPB2, CPPED1, HTR5A, ZZEF1, LRP4,
MAK, RFC4, PCDH15, AZU1, FAM24B, DENND4A, TOP6BL, MLF1, IKBKB, WDR75, RECQL4, PANK4, HDAC3, NDUFAF7, DMAC2L, INVS, ZNF117, NUP54, ADCK5, KCNH1, MPHOSPH8, RPS27, ELP5, ZNF324, RAB6B,
RAD50, HBEGF, STEAP3, COPS2, PRRT3, PRIM2, MYT1, DLX1, CCDC87, NFATC1, TTLL6, INSIG2, GINS4, POC5, OPHN1, SPRYD7, PPP1R13L, TMED8, TPM3, ZNF275, TMEM126B, GPHRB, SOD2, TMEM37, INAFM1,
ZNF567, ALAD, LRRC8D, ANKRD13C, ATP5F1B, TBC1D9, RAB2A, CARINH, MRPL4, LZTR1, ZNF397, USP34, IL5RA, LINC03040, RNF185, RNF7, GEM, KPNA3, NDUFC1, SLC17A5, FAM234B, AGL, EXOSC4, BATF, SLC39A11,
USP1, KCNN2, DNAAF10, ACTN4, IRAK1, CLCNKB, SLC60A1, MARK3, HK2, EBF2, GPRC5C, ANKS1A, CNNM3, DUSP6, HECW2, FRRS1, PARP10, RPUSD1, CRY2, CEBPZOS, ADAMTS3, TGFBRAP1, P2RX1, RNF168, YIF1B,
SLMAP, ATIC, NOX5, AIM2, HUS1, NECAB3, EIF3F, RAB29, BPNT2, ASCC3, TRDMT1, TIMM29, SMIM15, CPNE5, RAMP1, UTP23, CLCF1, LILRB3, SLC35D2, SLC35E3, PRR16, NECAP2, CD86, SRCIN1, OCIAD2,
DTD1, SPATA2L, FAM111B, HBD, RPL15, IRF6, PTPN12, TAB1, DDX52, CCDC9B, MBD3L1, MRPS26, ACER2, INSYN2B, IL21R, MTUS1, ABCC10, MAOA, SH3BP2, SLC38A1, POLR2M, CHTOP, PRDM4, EPX, SCLT1,
MBD3, LRRC25, TMEM25, EPB41L5, ALKBH5, FKBP8, ENOPH1, NUF2, SMG7, ATP5PF, DUSP23, HACL2, PKIG, FADS1, EXOC3L4, AJM1, NDUFA10, UAP1L1, PLK2, B4GALT4, SLC27A1, IPO9, STAP1, GGACT, FKBP9,
DAP, MLEC, MIDEAS, HSF2BP, FYN, ITGB6, RPS27A, PRPF4, SIGLEC12, YY1, APLF, ANKIB1, DRC3, FEZ2, FRAT2, EYA1, SLC15A3, GPR162, NEDD4L, RBM39, SH3BGR, ADCK1, EPB41L2, SELPLG, DPM1,
SCAPER, IFRD2, STRIP1, FLI1, TSPYL2, EXOC2, SMCO4, PRKCH, AKR1B15, CUX1, GALNT10, FMNL2, SMCR8, ZDHHC18, FUBP3, GAS7, TMEM144, EMILIN2, SPAG17, DEDD2, CYB5R5, SPAG1, ZNF100, CRACD, COA4,
ERCC5, SNRNP48, PLPPR3, SNX18, COA1, CYP46A1, PFDN6, RNGTT, VPS35, NIPSNAP1, IGF2BP1, TMEM9, IFFO2, MFGE8, MFNG, FAR1, SIAE, BTG2, SSR2, COX7A2, TAF12, RAD51C, KIRREL3, AASS, PQBP1,
CHST11, SAMD9, SNX4, ABT1, TSG101, MRPL54, ABL1, RHPN1, MEN1, SLC27A4, SF3A1, EIF2S1, CHP1, STOML1, C2CD2, PTP4A1, SMIM10L2B, SIRAL1, ZNG1B, CCNL1, PRIMPOL, ABCA8, NKAIN1, NELL1, GMEB2,
HNRNPC, BBIP1, BBS10, MCEE, OR6C2, NFKBIZ, GGH, RMND5B, TSPAN12, ANKRD40, DR1, SAR1B, ERICH6B, TTC5, NFE2L1, LRPPRC, SFSWAP, POLQ, LTAP1, EMC9, PDE6G, MTSS1, ITGAE, ARMC2, PLLP,
ODF2L, LHFPL2, M6PR, CD163L1, SRSF10, ACOT7, USF3, SELENOM, CHAC1, BCL6, VEGFB, ZNF224, EPHX2, MOAP1, ISG20, IFITM3, KLK1, WDR59, NOXO1, TIMELESS, ZNF592, DDA1, MRPL51, DAG1, ARPC1B,
TRAV40, HACL1, BFAR, PRKN, POLR2B, CDC25A, MRPL46, SLC14A1, ERAP1, C3orf80, DDX3X, KRTAP16-1, RASSF8, NOTCH2NLA, NCOR1, SHC4, TTC19, PXMP4, FASN, RPGRIP1L, NAA10, CPD, SLC9C2, SLC25A20, LIN37,
TCAP, EPM2AIP1, DNAJC12, TOPORS, PHYKPL, LOX, JSRP1, CSPP1, NUP58, STXBP3, BRCC3, KBTBD3, ACCS, HAPLN1, PTPRG, MTMR12, ADGRB3, TXNDC8, ANKRD52, SORBS2, INTS9, CDC42, MTCL1, IPO13, FTH1,
C14orf119, ESRP1, SIRT5, PTPN6, BSDC1, CYP2U1, NPRL3, TLCD2, FDX1, HSPD1, ZDHHC1, UNC45A, ARHGEF7, SYAP1, ARAF, DCTD, HPS1, CDH18, RHOT1, BTNL9, GSK3A, MRPL27, EFCAB12, MKRN2OS, CUL9,
HIPK1, AFAP1, IARS1, HLA-DOB, MFSD2B, MIR9-1HG, IQANK1, CAMK2D, GFPT1, ANKRD23, KANSL1, ZBTB33, SCYL3, ZFP91-CNTF, FAM161A, GRIN2A, ALYREF, HDAC2, UGT2A3, ZNF425, CDS2, ZSCAN21, C8orf82, SEC11A, PPP4C,
TECPR1, ADGRF2P, XBP1, WDR45B, RBM4, CSTF2, ZBTB38, SLAMF6, PC, RPS6KA1, ZCCHC13, MRPL40, PIK3IP1, IGF1, ZFP36, CREM, EEF1AKMT1, MCCD1, ABR, RPS9, ITGB5, NSD1, GTPBP6, MYL3, G6PD,
DAP3, ADAM29, DNAAF3, TXNDC15, CCNL2, GSTM4, GLO1, KLRG1, KMT2B, RGL1, ZBED11, PIGM, TNFSF12, NUP133, ANXA2, YBEY, HYAL3, HAUS7, CEP70, VAMP7, SPATA24, CTAGE1, RSAD2, OVCA2, SPAG9,
TP53INP1, DEDD, UCKL1, TPCN1, TMEM59L, IL33R, MIMS1, RTF2, H1-2, NEURL4, OFD1, WNK1, BACH1, E2F7, NFKBIL1, ZNF404, ZNF207, DNHD1, PAIP1, GKAP1, PSCA, ALKBH4, SMC2, POLR1E, POU6F2,
EPHA2, PHF20, LIN52, POU2F2, ACTL6B, PPARA, ZNF672, MCM8, PIP5KL1, ATP6V1D, DARS2, FGFR4, ATM, HSD17B7, DHRS7B, FOXM1, ZNF697, UBAC2, COL16A1, SLC67A1, HYI, IFITM1, DAB1, NUDT22, SSB,
PLAU, PGGT1B, FHL2, SYT7, WDR91, NSMCE2, ATP6V1E2, LEPROT, DNM3, GRPR, ADCK2, TPT1, YWHAG, NUS1, IER5L, CYC1, NLRP12, AAMP, TRMT1L, SPG7, ZFP90, OR4S2, LAMA2, TMEM150A, RFX8,
SAV1, ATP5MC1, NSMCE4A, CASTOR3P, PPID, NSMCE3, BLOC1S1, HMGB3, UQCR10, ERVK3-1, ZNF746, NCDN, ACSBG2, TUBB4B, GALE, CRAMP1, NIFK, IL23R, FMC1, ACTN1, PGGHG, KIF23, REV1, ACBD6, CCNH,
PFN1, EIF3J, CAPN12, PEX13, CD320, CAPS2, SIRPB2, EPS8, FEN1, ZNF837, PSEN2, DGKQ, HSP90AA1, MYO1E, MAFG, CHMP2B, TRMT5, GTF3C4, ERF, RYR1, NDUFB2, SVIL, PRX, MAP2K1, DLD,
AK2, ZFR, FAAP20, MACIR, MIOS, RAD54B, TOB1, CFAP410, CTNNA2, SHBG, UBE2D4, PAM16, RNF19B, KLK8, MAN1C1, C17orf58, TOLLIP, RAVER1, ITK, CD8A, PYM1, H2AC6, TMPRSS9, TAP2, RPLP0,
RNF115, PUDP, MORF4L2, MCL1, OXLD1, POLK, DNAAF2, TENT2, ARG2, C1orf216, PI4KA, LMO2, TMC2, MOSPD2, EPRS1, ACTRT3, ARPC5L, ICA1L, RRP9, CATSPER4, KCNN3, ZNF23, PIK3C2B, SPCS2, HIF1AN,
CCAR1, ETV5, TMEM191C, MAP3K2, RPL4, SOX12, MIIP, SLC4A5, NTAQ1, UBE2A, SPOCD1, AMPD3, USP35, CEACAM18, RTL8C, EEPD1, MYL12B, IRF7, ZNF250, FN1, HMBOX1, INSIG1, FAM76B, FOXH1, GDF5,
ANKRD17, COX18, KCNAB2, ENPP3, GGT1, RUVBL1, PCSK9, SPN, EHF, TRMU, DNMT3A, URGCP, NEDD1, MACROH2A1, DNAJB5, FGR, INTS15, C9orf85, TAF15, CNN3, TMEM41B, GTSE1, ARHGAP10, GPR21, ASTN2,
BCL2, STK10, CDCA7L, PCED1B, SEPTIN2, NEURL2, CHCT1, SIVA1, SLC38A12, UQCC2, APOO, PARP14, KLHL5, MKLN1, SNAPC1, LAPTM4A, ERO1A, DOP1A, PHOSPHO2, SMPD4, TMX2, SACK1D, CKS2, RNASE4, KHDC1,
SCAF8, SNX19, STARD10, DEXI, VEGFD, ANAPC7, NEU4, RRP8, CANT1, REEP3, MAP2K2, MRAS, CEBPA, NAA60, NDUFAF4, ANKRD37, ARL16, ZNF829, CUL4A, SLC12A6, ANKFY1, ZC3H12A, SHOC2, CCT2, DTL,
ZG16, MYL6, MYH15, ATL1, NUDT5, CPNE1, GLT8D2, TRIM47, HADHA, NDUFS2, MITF, CHMP7, SMIM1, KATNAL1, MAMSTR, RAD9A, TRAJ31, ALDH6A1, CEP85L, DDX17, RESF1, RASSF4, EIF5A, PLEKHG6, SASH1,
N4BP1, RPF1, MDK, RSPH4A, SYDE2, CDK2, LETMD1, SLIT3, CAMSAP1, ZNF704, PKN3, SLC2A12, GID4, ARHGAP15, CLDN23, FABP6, C2orf42, CHST2, LRRC74B, GATAD2A, ZNF625-ZNF20, ASF1A, TFB2M, JKAMP, ARSA,
ZNF3, GABRA5, USF2, BOLA1, TF, DVL3, RBFOX3, ZNF274, TTLL7, PLXND1, GDPD5, NOC3L, KDM3A, CLCN6, S100Z, URB2, SLC35E2B, GOLT1B, POGLUT2, MOB1A, PUM1, ZDHHC6, SPRY2, APIP, EFCAB11,
UBR3, MXRA7, ATF4, SIRPD, ZNF652, MPST, VAPB, GDF11, EXO5, MRPS14, SORT1, LHB, CTBP2, ANKRD1, ALKBH2, ZNF580, E2F4, SPTLC1, ACSS1, CLEC16A, SLC25A45, ZC3HAV1, LTO1, STX7, EIF4A1,
HADHB, GMDS, BYSL, RETREG2, MRPL33, KPNA4, PHF2, GNA13, ZMAT2, GORASP2, ZNF781, APOOL, FZD3, LTV1, RELB, PIGQ, KIF3A, SLIRP, RBM19, CCDC82, METTL9, PILRA, RPS6, PFKFB3, CDS1,
ART1, ZNF92, IL9R, DUSP8, SMAGP, OR2AT4, SLC35B4, ZGRF1, ZNF566, RRP1, UBXN1, RNF32, TMEM230, NDEL1, KHDC4, TINF2, TNNT1, NOS1, PSMB7, YIPF1, IRF3, UCP2, TULP2, CELA2B, ADCY8,
CALHM5, SORBS3, CARMIL2, GOPC, EBAG9, RIPK1, CSRNP2, FAM53C, FKTN, STK26, MON2, FDXACB1, ARHGAP33, DBNDD1, ASPHD1, ZNF226, ACSS2, CAPZB, TMX3, C21orf91, TMEM38B, PIH1D2, RARS1, STIMATE-MUSTN1, SLC66A3,
VPS37A, EEIG2, ANKRD54, NDUFS5, TFRC, ARL6IP5, HM13, GTF2A2, PNMA1, NAA38, LRPAP1, NIT2, ARL3, P2RY12, KLHL42, ARMH3, ACVR2B, RGPD2, LGALS3BP, TIMM22, RAB35, RBM3, ZFYVE21, SLC17A7, PYURF,
NDE1, COX10, USP19, ZNF726, ZFP14, MMAB, TJP2, MRPS23, PLAA, ADORA3, CALR, RBMXL3, TMEM69, SLC44A1, NEDD4, SYNE1, ICAM1, INPP5K, VPS37D, TSC22D2, KATNAL2, HNRNPA2B1, ZNF585B, RAD51, RUNDC1,
SARS2, COPB2, PRKG1, WWP1, CSF2RB, ADRA1D, ANLN, PIM1, PDXK, KIF5C, NBR1, AP3S1, C3orf38, MLST8, CIAO2A, TMEM169, LRRC40, NUP42, DCAF13, RBM25, SRGAP3, KCTD10, MAPK8, FOXRED1, SEC24B,
VEZT, APTX, IFT54, SVBP, PTRH1, RBM4B, DYNC1LI1, GOSR1, RBBP9, NBPF15, SIRT1, RPS6KA5, SLC25A25, ADPRM, TMEM156, PHC3, RGS20, PRKAB2, RALGPS2, ASF1B, SH3GLB2, NEUROG2, CKAP2, RNF8, NAA11,
CISD2, RANBP6, PWWP3A, CTF1, GPR180, PBX4, PARP6, MRPL43, FAM78A, ANO9, ACAP1, KTI12, ATP8B2, ZNF552, GLRX5, DAB2, SLC41A1, SESN3, PLEKHH3, TRAPPC13, SSR1, ZCRB1, FKBP3, MMP24OS, CFAP251,
TNFSF10, SFI1, PPM1A, CRABP2, SETD1B, PACRGL, VPS39, RNF214, ZSCAN18, ARHGAP26, SIX5, EIF2B1, CRYM, DIS3L, CUL7, XPC, FBXW2, SMURF2, VPS72, SUPT16H, WRAP73, NDUFB7, PTCD3, BDKRB2, FUZ,
TAP1, KTN1, ABHD11, PALD1, HFM1, TUBB2B, RTRAF, TMEM138, ZNF791, ARMC9, CHST10, TAF9B, CUEDC1, HP1BP3, TMEM115, ZMYM4, INTS14, ALDH16A1, NR2C2AP, MTHFD2, DHDDS, TAOK3, LEMD2, TCEAL9, ACSL3,
SLC35F2, PCBP3, TWNK, ADAMTS13, GZF1, DDX39A, HCFC1, HECTD2, LY96, FRAT1, POFUT4, HEG1, STAMBP, DICER1, ASPH, CHD3, MIGA1, RANBP3, CLTCL1, N4BP3, LARP4, HAPLN3, AP1M1, NOC4L, RPL22L1,
PPP1R26, GPR146, SPATA2, NPHS1, VCPIP1, ZBTB42, MADD, SNX1, PIGF, SNX17, ITGA7, SLC5A6, TRMT61B, PLD1, ATF6B, KIFBP, TADA3, ARHGAP5, TOR2A, NSUN5, ZNF235, ZBTB5, NT5DC3, PRF1, KYAT1,
DECR2, KRT19, ENOX2, MCM5, TNFRSF10A, ATP5MJ, ANKRD12, ARRDC5, HTATSF1, PAK6, CBFB, STX4, NEMP2, MPI, HNRNPR, NT5C2, PCDH12, ASH1L, NLRP7, LARP1B, HSDL1, HNRNPUL2, MAJIN, CFL1, ATP6V1B2,
UQCC3, PARP12, DBT, TNFRSF19, MAPK8IP3, LONP1, POLG2, PDE2A, NMD3, MAPKBP1, DKKL1, BTD, CREBBP, FBXL20, CHMP5, FAM182B, PCYOX1, ESCO2, NHP2, CTSF, TRADD, ENC1, EHD4, VNN2, AP3B1,
KCNC3, ATF1, SLC6A9, PPM1F, TAF2, NECTIN4, TBC1D4, AGBL5, ZNF335, IFT70A, ESAM, LRIG1, TOP1, ENTPD4, CTR9, UNK, TMEM44, RPS13, AQP8, SLK, CCDC69, ZNF821, PPIC, SERPINB2, MANEAL,
CILK1, TRIM8, SNX8, PLEK, CD59, ENOSF1, H2BC4, NME2, BID, CFAP58, TMEM87A, FBXO7, PTPRC, PON3, AGA, HIBADH, CAAP1, LRRC61, SCGB1C1, PRH1, PGAP4, CLPB, GRK4, HIC1, SERHL2,
SLF1, IPO7, CCNT2, TAF1D, EFNA4, GATC, SPRED3, ZNF888, FOXA1, IVNS1ABP, ERLN, KLHL4, MRPL37, ATP13A2, TSLIG3A, TTC24, LBX2, CAP1, GLIPR1, ANKRD46, SLC25A42, CORO6, TRPC4, FAM120AOS, DHCR24,
KCNN4, SRGAP1, STIM1, DISP2, AKAP17A, ATPAF1, ZNF628, ZWILCH, RNF34, TSEN2, RPS25, URM1, HSPA5, MBTD1, MXRA8, METRN, KCNH4, SSNA1, DUSP19, CD79A, GLCE, ANKRD13D, FANCL, LBH, P4HB,
RPS10-NUDT3, MTIF2, ATG4B, KLHL6, HEXA, ATP5ME, PPP6C, MLLT11, PTGFRN, EMC8, CENPW, METTL26, RAVER2, WDFY4, PIGO, TNFSF9, PSTK, MELTF, SLC39A13, JADE1, PFDN5, SP100, PPP1R3D, TYW5, SAMSN1,
ZNF16, TMEM183A, TPMT, LSM3, EFEMP2, PPM1J, AURKB, SERTAD3, RPL32, MTHFSD, COP1, TSLIG3C, FAM174A, PPIL4, WARS1, ARHGEF11, ZWINT, MRPS25, CHDH, EID1, TNRC18, MTIF3, PLEKHA8, ANKRD16, CSNK1E,
ANP32E, LRRC28, RRAGC, RALY, DDX60L, ARHGAP12, HCN2, ABCA6, NOL11, PIK3CG, MLH3, H2BC18, SLC33A1, CBLL1, ETFRF1, REEP6, LRRC45, SLC39A6, TXNDC9, ING5, EFL1, RPL22, TMEM95, BMP2K, TUBA1C,
MAP1A, CAPN15, KANSL3, PIMREG, ZNF510, ASNS, NRBP1, METTL16, MACF1, PHC1, DTNA, BRME1, PRKRA, NASP, SH3RF1, CFLAR, ZNF670, SLC20A1, RNF187, APOBR, CATSPERE, CEMP1, FCF1, WNT7B, CLCN5,
AKAP11, DEPP1, ACSM1, EFCAB13, PANK1, ZDHHC7, DPH6, PARVG, SUCLG2, CIRSR, SLC35G1, NAPA, TMEM205, TMPO, MRPL18, TENM3, KIF17, BLTP1, CAPN7, MRPS21, IMMP1L, SH3BP5L, ASPM, PSMD6, TCIRG1,
NDUFA2, DFFB, EXOSC2, DNAAF11, MSANTD2, MORN5, KLHDC7B, ABCA10, UBE2M, AUH, ADAMTSL5, GLRX3, AOC1, TMEM143, SAMD13, GUCY1B1, BIRC3, RPL14, LARP7, UCHL3, RSRC2, SLC25A6, HAL, LMNB1, SAP30BP,
IL23A, TBX10, PGAP2, ESRRA, MS4A3, EVI2A, GOLGA4, GNPTG, FXYD7, BOLA3, CDKN1B, PPIL3, CIB2, FUBP1, PGD, ABCB10, TP73, IFI16, TRPV2, DUS2, EGR1, PCMTD1, EEF1E1-BLOC1S5, GBX2, C3orf52,
ZNF684, CPNE7, ZNF614, UBN1, TESC, C5orf22, TCF7L2, TMEM140, SPATA1, MASTL, RC3H2, SIL1, OAF, NIPSNAP3A, COL4A6, EDEM2, ARFGAP2, GPI, ABHD5, KLHL18, RFESD, JARID2, LPAR2, GNPNAT1, CAPN5,
APOBEC3H, FPR1, COBLL1, NSL1, BTAF1, TRIM63, PIP4P1, CYP2E1, CRADD, RPL27A, SDK1, ELF2, HSD11B1L, EFCAB7, BMP8A, TBX18, LGALS8, GAB2, SYNGR4, RNF114, RPL17-C18orf32, SLC22A11, DNM1, MOB3A, GFM1,
POFUT2, SLC40A1, EMID1, VSIG8, MAP9, MAPKAPK2, HPD, DGAT1, ARF1, MARF1, CFAP68, ZNF354B, APEX1, CNOT6, ZNF587B, ZNF490, RPL36A, ZNF707, CHRNA5, PCNX2, CHRD, PSD, NXPH3, EML2, CENPT,
TECR, RFWD3, HLTF, PSAT1, PSMD2, VAMP1, MIEF2, ZKSCAN8, CMSS1, FAM50A, NUDC, RAI1, KLF11, VSIR, PABIR3, CTXN2, LCN2, PIK3CB, ARRB2, REXO5, TEX15, GINM1, ARVCF, GBGT1, ZNF143,
KRT33A, ATXN1L, THEM6, STK16, VAPA, FBXO11, USP46, NCBP1, BIN1, EBF1, ZNF442, TLR4, RAB21, PEX1, INO80B, SLC30A7, RPL9, SYP, ACTL7A, PSMA6, ATP7A, APPL1, DPF1, ATRIP, FAM114A2,
KCNJ16, RALGAPA1, MFSD6, RFTN1, TAF13, ZNF674, PPP3CC, NCKAP5L, ERP44, RCBTB1, CALCB, TIGD3, FEM1B, MDH2, ZNF501, TREX2, KCTD21, MDP1, WBP2, FZD1, MNDA, PPP1R15B, EXOSC3, CETN1, DMAC2,
DHRS1, CABLES2, ZNF571, XPOT, BPGM, ZNF34, USP12, OIP5, UBQLN4, NOAZFP, ZNF785, WASHC5, PLEKHB1, PPM1D, TBR1, BCAP31, CEP350, POLR2A, SOCS5, BCL6B, RSBN1L, DLGAP2, MARCHF3, DYNC1LI2, FCAMR,
SETD7, CARD8, GNL2, PRPF31, EYA3, ARSD, FOCAD, SUV39H2, PROSER2, ZNF740, SCML1, COLEC11, CD68, TPR, MDH1B, TUBA4A, TIAL1, POLR3K, ALKBH3, CARS2, CAPN14, MTFR1L, UBE3D, BTBD2, EXO1,
POLR3E, SAG, SPPL2A, AKNAD1, EVI5L, METTL14, MOSPD3, ZKSCAN3, TAFAZZIN, FLII, SCNM1, TSFM, ATP13A4, MYH11, POLR2C, ADRA1A, HYOU1, PIGW, DMC1, RBM18, SP8, INTS13, G3BP1, LIAT1, IGHV3-73,
DCXR, ZNF627, PPP2R2A, PTPN13, DEF8, KLK10, ZNF691, ZNF615, PCDH9, C6orf132, CRIPAK, LSM4, COX7C, INSR, VAV3, ERAP2, ADGRG3, CERS2, PARP16, ZHX1, SREK1IP1, TAF6, NUP50, GNG5, SGSM3,
HAT1, ATP2B1, SRSF1, BTBD9, TEX22, ELOF1, VASP, IL2, SNX3, FCHSD2, QSOX2, VASN, HOXC9, LNP1, B4GAT1, SUMF2, ARHGEF18, SEC11C, TMEM62, CCDC9, IL20RB, QSER1, WIPF1, PSMF1, POC1B-GALNT4,
DIPK1B, ZNF438, CDKL3, TMEM167B, BCL11A, SULT2B1, HRAS, AHSA1, S100A1, UNC13A, H2BC21, CHRNA9, CLK2, HINT2, EXOC3, SUMO1, SMCHD1, MMP19, NSF, CCND3, ICAM2, PACS2, CNOT12, ZDHHC4, NUDCD2,
CYLD, CNGB1, FGF21, PGC, PRPF6, GYG1, PTPN7, CCIN, SLC25A26, CXorf38, CAPZA2, MZT2A, KIAA0319, CENPV, GUCY2D, TPP1, RFC2, IRAG2, PAXIP1, POU6F1, CMTR1, PORCN, ABCC1, TRAV8-2, YAF2,
CRLS1, PUM3, CD99, TRAPPC11, AAK1, DNAJB9, CPNE2, CDK4, TMPRSS4, CIMAP1C, ZNF846, CGB1, SEC62, TRIM37, ADORA2A, COPS7B, SRRD, PDXP, GCHFR, FAM3A, KATNB1, CT55, TNFRSF1B, EFCAB9, ZNF43,
RTKN2, NR2F6, NDST2, NLRP6, ZNF112, TRMO, TUBGCP5, PPP4R3B, NUDT16, INTS4, SEPTIN1, MEF2D, LIPA, BTF3, CCDC57, ZNF407, LCTL, CSNK2A1, POGK, B4GALNT1, ISG15, UXT, DPYSL3, COTL1, TBC1D12,
TMEM129, PSMG1, GTF2F1, EIF4G1, PCNT, SUMO2, PGM1, SUDS3, NT5DC1, C6orf47, NATD1, MIF, PRR9, TENT5C, WDR54, PCYT1A, ZNF511, TNFAIP8, ZNF565, TUBE1, NT5DC2, CYB561D2, PGM2L1, PCGF1, DDX18,
SLC6A6, SNRNP70, LIMK2, ACTG1, UAP1, RAI14, FAM135A, C2, USP10, NRP1, ANKRD6, ZC3H3, HACD2, BAIAP2, RPL35A, SCOC, CCNI2, STRAP, NDUFS6, FGFR1OP2, KLF7, EMC2, FASTKD1, DUSP18, RAPGEF1,
ARHGAP9, PTK6, CNN1, PROSER3, XYLB, POLR2K, NCAPH, MRPS34, PTOV1, ZNF175, ALOXE3, PDAP1, CLASP2, PMVK, PEX10, BAP1, C1QL4, SLC25A5, GRHL1, S100A2, INTS3, NOL7, BEAN1, RHBDL3, AP1S2,
ZNF300, LHPP, SIDT1, ZMYM1, FLNA, PIK3R4, TCP1, AIP, ATG10, GID8, HDAC7, PDHX, PLCH1, ZNF703, FDPS, JUNB, HYPK, SLC39A10, ITGBL1, PSME4, ZMYM5, PRCP, KMT5B, SCMH1, PSMD4,
ITGB3, ACBD5, TMEM181, SIGLEC6, SPG11, ADAM19, SNRPD3, PIGL, SHPRH, HAUS4, ZNF160, IQSEC1, ATP6V1G1, PITPNM2, COL4A5, AHNAK2, CDK2AP2, TAC1, NDUFA12, SETDB2, NBPF11, MAIP1, RNF149, OR52M1, RBM6,
CLINT1, C11orf91, ZNF77, DDIAS, CEP295, CD5, EIF5A2, BZW2, DPM3, GPRASP1, PSMC1, HDLBP, FBXO5, ADAT3, MELK, COQ4, RBMX2, FSD1L, SNX29, DDX23, VGLL4, LRRC63, FH, MCM10, TM7SF2,
CPTP, DCLRE1B, FAM120C, TSPAN14, GPR20, BNIP3L, COX17, FOSL2, MBIP, TMEM101, GOLIM4, DUSP11, KRTAP2-4, SKIC8, CLEC2D, TM9SF3, FURIN, PRR7, CARM1, FFAR2, SAP130, LPAR1, PNPT1, FCSK, BCL7B,
ABI1, TOX2, ANAPC13, RAD17, JPT1, SMPDL3B, CSF2RA, LRFN3, PADI4, TCFL5, GXYLT2, SEC31A, FOLR1, TTC9B, AP2M1, PCLAF, BRSK1, VPS9D1, ZBED1, CENPU, TEX13B, GTF3C3, LOC645967, PSMB4, RC3H1,
MSANTD3, ATXN7L1, OGFOD3, MYO1A, CDC40, DGCR2, RXFP4, YRDC, ARL8B, ZNF451, ZNF354A, ARHGAP4, FAM47E, VPREB1, CDK9, RARS2, NIPSNAP2, EIF2S3, IGLV3-12, EIF4H, ERICH1, CCSER2, BTBD8, TET3, SRP72,
ZIC4, CACNG7, MKRN3, AKAP8L, GLI1, YPEL2, ADSS2, FSD2, ELK1, ECSIT, NR4A1, FBXO30, CAND1, DDX5, TRAIP, BORCS7-ASMT, TMEM236, SNX2, GALK2, MED15, PNMA5, ARSK, C9orf78, CXXC5, PHC2,
NMT2, MAP1S, HECTD4, ELP6, C1QBP, NKX3-2, TOR1B, TMEM14A, RAD9B, KLHL20, MAN2A1, ZNF649, TCF25, EIF4G3, SLX9, SLC28A1, WDR33, BLVRA, KYAT3, BRK1, RHOA, HMGA1, CUL1, CCDC61, GRIFIN,
CCDC85C, TMEM184C, KDM5C, FNIP1, DDX42, PPIB, KBTBD6, DESI1, BIRC5, CELSR3, ABCB6, INPP5F, EMP1, EFHB, IKBIP, APBA3, BLOC1S6, NOSIP, ANTXRL, ANGPTL8, INPP5A, SHH, ANP32B, TMEM63B, NUDT1,
SPC24, SYT11, TALDO1, STYX, ATP13A1, EGLN2, ATF2, CASC3, DYNLT3, ARIH2OS, STRA6, DHX34, EPS8L2, ARHGEF12, DNAJC25, SYPL1, ITPR2, INPP5D, THRAP3, CENPC, PCGF2, ZNF655, HOGA1, SLBP, CFAP77,
RFK, SBDS, ZNF2, NDOR1, CPSF3, RAB33B, LILRA2, FRY, NOP9, SHISA5, NCAPH2, MXI1, CFAP298, NLE1, NALF1, SCAF1, CNEP1R1, TERF2, DLG4, CGGBP1, TMEM263, DENND1B, ZFTRAF1, COMMD1, LENG8,
TNS3, ST3GAL5, S100A11, DDX50, ACOX3, TRMT10B, PHETA1, PKD1L2, RNASEH2C, FOSL1, CIZ1, CYRIB, TRMT61A, ZBED8L, SF3A3, HARBI1
